Organism: Candida parapsilosis CDC317
Source: Gene Ontology annotations
Aspect: biological process
Evidence codes: IEA electronic annotation

Genes annotated directly (1):
- TFP1 (H(+)-transporting V1 sector ATPase subunit A): acts upstream of or within, IEA

GO term: intracellular lysine homeostasis
A homeostatic process involved in the maintenance of a steady state level of lysine within a cell.
Identifier: GO:0090463
Synonyms: cellular lysine homeostasis; lysine homeostasis
Parent terms: is a intracellular amino acid homeostasis
